Transcription factor: LBX1 (ladybird homeobox 1)
Species: Homo sapiens
Database: ChEA3 tissue library, breast
Content: genes co-expressed with the factor in samples of this tissue

Co-expressed genes (300):
RND2, GOLGA6L4, RP11-432M8.3, RAF1P1, IGLJCOR18, AC016991.1, OR14J1, RP11-323A7.1, MTCO3P17, OR52B4, RP11-376N17.4, RP11-677M14.6, RPL7AP72, OR7E160P, RP5-1118D24.2, ZNF114P1, RP11-481A20.8, MTND3P17, RP11-335E8.1, GNG5P3, CNN2P12, UQCRFS1P3, RP11-593F5.1, TET1P1, MTND2P11,
ARL2BPP2, H2AB1, RARRES2P3, SSX9P, TBC1D3JP, RP4-592A1.2, HAPLN4, RP11-1137G4.5, RPS2P39, MED15P4, FGD5P1, RP11-795A2.2, MT3, MTND1P36, PRR35, BCOR, LSM3P5, OR7E117P, ZBED1P1, ANKRD20A18P, TRGV6, MTCO2P17, RPL7AP12, OR7E161P, SOX5P1,
CTC-344H19.6, DCANP1, ZSWIM5P1, TRAV24, TBC1D3P1, CTB-186H2.2, RP11-274M17.2, RPL23AP96, SOCS5P4, RP4-592A1.4, OR4F6, AC017079.4, MTND4LP17, TAS2R39, GOLGA6L3P, IL36G, ZNF74, MTCO1P54, CTB-14A14.2, OR1S1, KB-1572G7.5, RP13-93L13.1, NAMPTP2, FAM166AP3, RP4-778K6.1,
SLC18A3, AC011233.2, MTND4LP2, TMEM207, RP1-300I2.2, OR7E89P, HLA-U, AC011431.1, RP11-432M8.16, MOGAT1, RP11-241I20.4, TRAV25, KRT76, UBE2Q2P6, ARHGAP42P3, MTATP6P17, SNX18P2, PSG3, METTL24, RP11-432M8.2, CHRNA4, AC243790.1, VDAC2P4, OACYLP, SSX7,
CTC-571O20.1, DBET, MED15P8, WASF5P, OR2T33, C1orf146, C10orf105, YWHAEP7, RP11-88E18.1, BCAS2P3, OR5AC1, BRD9P2, RBPJP5, RP11-288E14.2, RPEP6, HSD3B2, KRTAP19-8, PLA2G12AP2, RPL23AP20, RP11-56M3.1, SLC25A5P6, ALG1L11P, RP11-467I20.4, MTND1P29, RP11-72K17.1,
FAM174A, AC002486.3, MYH13, SFTPA2, TIFAB, FAM24A, ARID3B, SLC29A4P2, RP11-341D18.5, RP11-7F18.1, H2AC3P, SPDYE2B, CTD-2302E22.1, CHAT, OR7E87P, DUOX2, RPS3AP17, YWHAQP5, OR2B4P, OR52Q1P, GOLGA6L9, CORO2A, RP11-760D2.4, HNRNPA1P5, WEE2,
RP11-677M14.5, CTB-50E14.5, HIGD1AP4, RP11-822E23.3, AP000648.6, BICDL1, FTOP1, FOXD4L4, VN1R48P, PDCD5P2, RP11-97I14.1, RP11-466C23.5, AC098614.1, KRTAP1-3, MTND2P26, VDAC1P9, NCF1, RP11-754I20.3, NETO1, PPP1R26P4, DUX4L31, DGKD, SLC25A5P3, PIP5K1P1, RP4-682E18.1,
CDH9, SVOP, DUX4L33, BEND7P1, TAS2R2, RP11-510M2.4, IL22RA2, RP4-607J2.1, RPL31P56, GOLGA6L22, CTB-60B18.10, DPY19L1P1, TFDP2, MILR1, KCNS1, C16orf82, CERK, DNM1P46, RP11-3K16.1, RP11-232D9.2, RP4-803A2.2, RP11-864I4.1, ATCAY, PCMTD1P1, RP11-483E23.2,
TM4SF19, RPL13P6, RP11-1137G4.4, OR1F1, AC008155.1, RP11-424E7.6, DDX6P1, RPS2P55, DRICH1, BTF3P8, ELSPBP1, RP11-597M17.3, FAM216A, CTD-2666L21.3, KRTAP10-8, RP11-680G24.4, MTND5P15, OR1F2P, C9orf50, AL662852.1, AL929561.1, BX248413.1, CR388407.1, CR547123.1, CR933783.1,
GEMIN8P2, HLA-C, HTR4, DUX4L45, C8orf34, TAS1R1, AC009237.10, RP11-710M11.1, ADAMTS7P3, MAN1A2P1, DYNC1I2P1, ZNF7, NKPD1, RP11-289K10.1, NUTM2F, RPS26P45, SLC16A11, UBE2CP2, PNPLA3, ADGRE4P, AC104304.4, NCF1B, RPS23P3, AGXT2, PSG11,
AC006335.2, GJB4, RP11-767C6.1, ATP12A, RPS19P1, PKN1, GS1-114I9.3, RHOC, DUX4L16, GARIN1A, KCNK4, SUPT3H, RP3-509I19.6, SLC16A13, VWA3A, CTD-2233C11.3, RNF5, CRX, MED10, RPS27AP1, TSPY4, ZNF879, EVX2, OR4E2, METTL8P1,
GPRC5D, RP11-204M4.1, OR5D13, ENHO, SLC5A7, TDRD10, BCL2L11, MDGA1, STIMATE, MTCO1P8, OR13I1P, OR52W1, SUMO2P2, CTB-95D12.1, ABCB5, CTD-2501B8.5, RP11-435I10.4, MAN1C1, RPL13P, RP5-984P4.1, OR4F15, APOBEC4, AC007326.1, QTRT2, SYT3
